Organism: Mus musculus
Source: miEAA, KEGG mature

microRNAs (138):
mmu-miR-151-5p, mmu-miR-7b-5p, mmu-miR-3102-5p, mmu-miR-324-3p, mmu-miR-10b-5p, mmu-miR-378a-3p, mmu-miR-1187, mmu-miR-466m-3p, mmu-miR-155-5p, mmu-miR-466d-3p, mmu-miR-3086-3p, mmu-miR-19b-3p, mmu-miR-706, mmu-miR-466a-3p, mmu-miR-7a-5p, mmu-miR-141-3p, mmu-miR-3473a, mmu-miR-301b-3p, mmu-miR-882, mmu-miR-466k, mmu-miR-24-3p, mmu-miR-692, mmu-miR-5101, mmu-miR-466l-5p, mmu-miR-1195,
mmu-miR-878-5p, mmu-miR-298-5p, mmu-miR-665-3p, mmu-miR-1199-5p, mmu-miR-330-5p, mmu-miR-669o-3p, mmu-miR-467g, mmu-miR-340-5p, mmu-miR-200b-3p, mmu-miR-199a-3p, mmu-miR-362-5p, mmu-miR-297b-3p, mmu-miR-297a-5p, mmu-miR-103-3p, mmu-miR-181a-5p, mmu-miR-93-5p, mmu-miR-709, mmu-miR-466e-5p, mmu-miR-106b-5p, mmu-miR-495-3p, mmu-miR-10a-5p, mmu-miR-20a-5p, mmu-miR-126a-3p, mmu-miR-758-3p, mmu-miR-146a-5p,
mmu-miR-466a-5p, mmu-miR-804, mmu-miR-17-5p, mmu-miR-741-3p, mmu-miR-214-3p, mmu-miR-190a-5p, mmu-miR-5135, mmu-miR-466o-3p, mmu-let-7b-5p, mmu-miR-466p-3p, mmu-miR-101a-3p, mmu-miR-292a-5p, mmu-miR-150-5p, mmu-miR-674-5p, mmu-miR-381-3p, mmu-miR-3085-3p, mmu-miR-669f-3p, mmu-miR-466b-3p, mmu-miR-124-3p, mmu-miR-140-5p, mmu-miR-143-3p, mmu-miR-1960, mmu-miR-466d-5p, mmu-miR-3473c, mmu-miR-1b-5p,
mmu-miR-669a-3p, mmu-miR-16-5p, mmu-miR-466f-3p, mmu-miR-329-3p, mmu-miR-3473d, mmu-miR-539-3p, mmu-miR-466p-5p, mmu-miR-466n-3p, mmu-miR-467f, mmu-miR-451a, mmu-miR-344f-3p, mmu-miR-5125, mmu-miR-873a-5p, mmu-miR-466q, mmu-miR-3089-5p, mmu-miR-133a-3p, mmu-miR-26a-5p, mmu-miR-669a-3-3p, mmu-miR-466e-3p, mmu-miR-9-5p, mmu-miR-30e-5p, mmu-miR-466l-3p, mmu-miR-17-3p, mmu-miR-106a-5p, mmu-miR-208a-5p,
mmu-miR-342-5p, mmu-miR-466i-3p, mmu-miR-362-3p, mmu-miR-499-5p, mmu-miR-15a-5p, mmu-miR-3064-5p, mmu-miR-1188-5p, mmu-miR-466i-5p, mmu-miR-669b-5p, mmu-miR-203-3p, mmu-miR-1896, mmu-miR-339-5p, mmu-miR-185-5p, mmu-miR-145a-5p, mmu-miR-182-5p, mmu-miR-1898, mmu-miR-7a-1-3p, mmu-miR-876-5p, mmu-miR-136-5p, mmu-miR-3095-5p, mmu-miR-126a-5p, mmu-miR-20b-5p, mmu-miR-26b-5p, mmu-miR-1a-3p, mmu-miR-29c-3p,
mmu-miR-29b-3p, mmu-miR-223-3p, mmu-miR-466c-3p, mmu-miR-149-5p, mmu-miR-129-5p, mmu-miR-669m-3p, mmu-miR-29b-1-5p, mmu-miR-1192, mmu-miR-450b-5p, mmu-miR-290a-5p, mmu-miR-425-5p, mmu-miR-200c-3p, mmu-miR-7a-2-3p

microRNA set: VEGF signaling pathway
